# MP_ABNORMAL_LUNG_TISSUE_DAMPING

Organism: Mus musculus
Source: MSigDB 2026.2.Mm, Mammalian Phenotype Ontology

anomaly in the respiratory mechanical parameter (G) that is closely related to tissue resistance and reflects the energy dissipation in the lung tissues

Members (26):
- Fam120c (family with sequence similarity 120, member C)
- Krt33a (keratin 33A)
- Trex1 (three prime repair exonuclease 1)
- Rnf208 (ring finger protein 208)
- Slco4c1 (solute carrier organic anion transporter family, member 4C1)
- Zim1 (zinc finger, imprinted 1)
- Rgs9 (regulator of G-protein signaling 9)
- Gtf2ird1 (general transcription factor II I repeat domain-containing 1)
- Fnip1 (folliculin interacting protein 1)
- Napa (N-ethylmaleimide sensitive fusion protein attachment protein alpha)
- Snhg14 (small nucleolar RNA host gene 14)
- Tpsg1 (tryptase gamma 1)
- Abcg5 (ATP binding cassette subfamily G member 5)
- Fam167a (family with sequence similarity 167, member A)
- Gdf6 (growth differentiation factor 6)
- Adk (adenosine kinase)
- Prss57 (serine protease 57)
- Pamr1 (peptidase domain containing associated with muscle regeneration 1)
- Amelx (amelogenin, X-linked)
- Ltn1 (listerin E3 ubiquitin protein ligase 1)
- Meis3 (Meis homeobox 3)
- Fam185a (family with sequence similarity 185, member A)
- Cby1 (chibby family member 1, beta catenin antagonist)
- Adamts2 (ADAM metallopeptidase with thrombospondin type 1 motif 2)
- Ptprb (protein tyrosine phosphatase receptor type B)
- Itgb6 (integrin beta 6)

Exact source: MP:0011046
